TYROSINE KINASE INHIBITOR
Homo sapiens, Harmonizome dataset DGIdb Drug Targets 2026

Link: https://dgidb.org/results?searchType=drug&searchTerms=TYROSINE KINASE INHIBITOR
Set type: drug
Association: protein-drug associations by data aggregation and curation
Measurement: association by data aggregation

Genes (26):
PYY, PAX2, FCER2, CCL11, CD9, SPP1, TSHB, MARK2, CDC25B, VWF, NQO1, GFAP, F2R, MMP1, GCG, PRKAA1, HSPB1, NOS2, NRG1, CYP2B6, PLAU, AGTR1, RET, PIK3CB, FLT3,
PIK3CA
